# flumethasone

Organism: Homo sapiens
Source: DSigDB
Evidence: PubChem bioassay activity

Targets (4):
- ABCB1 (ATP binding cassette subfamily B member 1)
- AR (androgen receptor): Potency 0.0025 uM; Ratio Potency (uM) 0.0391149 uM; Potency 0.0406 uM
- CFTR (CF transmembrane conductance regulator)
- NR3C1 (nuclear receptor subfamily 3 group C member 1): Ratio Potency (uM) 0.00155719 uM
